# monoubiquitination

Organism: Homo sapiens
Source: Harmonizome dataset GeneRIF Biological Term Annotations
Set type: biological term
Association: gene-biological term associations from literature-supported statements describing functions of genes
Measurement: association by literature curation

Genes (80):
AATF, ANAPC2, AREG, ASB2, ASIC2, ATR, ATXN7, BCL2L10, BMI1, BRCA2, BTRC, CBL, CDK9, CDKN1B, CEBPD, CHEK1, DHFR, DZIP3, EGF, EGFR, ERBB2, ESR1, FAAP20, FAN1, FANCB,
FANCD2, FANCE, FANCI, FANCL, FANCM, FOXO4, GSK3B, H2AC20, H2AX, H2BC21, HRAS, IKBKB, INPPL1, KRAS, MALT1, MAPT, MDM2, MYC, NFKB1, NOTCH1, OTUB1, PAF1, PCNA, PFDN5, PIN1,
POLH, POLI, PRKN, PSEN1, PTEN, PTPA, RAD18, RBBP8, RCHY1, RELA, RELN, REV1, REV3L, RNF115, RNF2, RNF20, RNF40, RNF8, ROR1, SH3KBP1, SNCA, SUPT16H, TP53, TRIM21, UBE2D3,
UBE2T, UBE2W, UBQLN1, USP1, USP9X
